TCF7L2 MCF7 HG19
Homo sapiens, ChEA3, ENCODE ChIP-seq library

Content: genes bound by the factor in one ENCODE ChIP-seq experiment

Putative targets (1830):
COA4, GNAI3, HSDL1, SMPD3, MYLK-AS1, DIRAS2, SIDT2, RABGAP1, PTPRH, INTS10, ZNF787, CLU, HELB, CHEK1, ZNF689, MIOX, VPS50, TXNDC17, SLC30A6, TGFBR2, AUP1, RNF19B, ZNF570, PRKRIP1, MRPL52,
AXIN2, BAZ2B, ATG4B, CNOT8, SYTL5, PHTF2, RBM47, MIX23, GDPD1, DIAPH2, EIF3B, TIMM50, UBE2I, JRKL, TMEM51, ANKRD1, GSTP1, GABPB1-IT1, FPGT-TNNI3K, MCTS1, PKM, ATOH8, CCNT1, ERAP2, SSBP1,
KLHL26, ANKRD13A, KRABD5, SIKE1, TMX4, VPS26C, PFDN4, MRPS14, HAUS8, TIGD5, PDE6D, CXCL2, TMEM59, CCNJL, CIPC, CABLES1, DDIT4, KCTD15, OGG1, RHOBTB3, ARPC1A, UBR4, ESRP1, SYNCRIP, MAD2L2,
BDKRB2, EXOC5, COPG1, TLN1, ATOX1, ZNF669, ATP13A1, ST7, CLCN4, TMEM68, PSMB7, PTEN, SACK1A, MYH7B, GREB1, KLF7, ZNF862, MTCL1, MAGOH, TMEM41A, UQCRB, SPAST, ALS2, ATRX, SCYL2,
MAFA, FAM76B, FRY, THAP4, NRP2, SALL4, CLK1, GSS, ABCC11, MRPL16, DNAJC7, EDN1, GPNMB, ACP6, MIR3185, PYM1, BIN1, MBD6, ZNF688, HSD17B12, PLEKHB2, H3-3B, MIR4442, ARMCX5, DNAJB6,
APLF, ADGRV1, USP9X, ZNF799, PDHX, SMC3, COL1A2, ATP6V1H, GADD45G, WWP1, BAZ1B, NEU1, MAP3K9, TMEM128, DLST, INO80C, DRC9, SPC24, NR1D2, NMT1, FARS2, IKBKG, TENT5B, CD320, TMCO6,
HSPA8, ZNF81, PATL1, DDRGK1, TASP1, DUSP10, UQCRH, INKA2, KIF20A, FTL, NDUFB9, PDIA4, TOM1L1, RASAL2, GALNT4, CAMSAP2, TRA2B, LAMP2, ETNPPL, CYP1B1, NSA2, SEPTIN12, RPL21, PTGES, WDPCP,
TAS2R13, CCNP, ZSCAN22, KLHDC10, ATG13, IRF2, CUTA, DCPS, SETDB2, SETD3, CAST, RPS27, PFKFB2, CHP1, PLCG1, CDIPT, BCL6, MIR298, PHRF1, PIP5K1A, THAP9, BRD3OS, MAP3K5, NR1D1, SLC26A1,
KRTAP3-2, NCOA5, ZNF646, ANXA3, MIR3926-1, RAPH1, TRAF4, SLC2A4, TINF2, NDUFV1, MLLT10P1, APEX1, FZD9, ATP6V1A, LAMC1, PYGO1, TAF9, SERPINI1, KIF2A, NDUFB11, MIR4790, RNF5P1, ANKIB1, ME3, SLC61A1,
ABCA12, TCP11L1, MIR3926-2, RERG, CLDN24, SCARB2, ATG9B, KCNJ13, NDUFB1, PRR19, SNORD114-1, MT1X, H2AZ1, RNASE4, USP3, ST7-OT4, FAM162A, ADGRF4, PLEKHO2, CPEB1, LINC00189, NFE2L2, ISG20, TMPRSS4, TCOF1,
TMEM65, LSM14A, NUDT13, DAB2, ZNF614, SGMS2, NDUFA11, EIF5A, ZNF302, SP5, SH3TC2, LIN7A, AP3M1, HARBI1, TNFRSF19, SELENOF, IWS1, UGT2B15, HEXIM1, ZNF585A, TJP1, METTL18, SERPINA1, RNPS1, BRCA2,
NBPF1, OTUD1, ATP23, FOXJ3, AMDHD1, TSPEAR, MYO5A, NKTR, SHMT1, MPP4, SCARNA2, ARSB, IDH1, MTR, CUL3, WDR33, CNOT6, FMN1, MOCS3, FMO9P, SSR4P1, ANP32B, GLUL, PEX13, CSTF1,
PPM1D, SCAF11, RPL37, GTPBP8, RIC8B, ZNF503-AS2, ZNF613, GNA12, CKAP5, NARF, ARL6IP6, SPRED2, GNA13, PCBP1, ZNF33A, DNAJC27, RFC3, MIR4328, TATDN1, RNF115, ISL1, PRCP, NUDCD2, ZNF615, CISD1,
PKIA, IL11RA, AJUBA, GFM2, AHI1-DT, CCDC14, MGST3, SLC35E2B, AHI1, TM4SF19-DYNLT2B, ARSD, HNRNPH3, TIAL1, TXLNG, PRDX6, POLG, ACP3, SEC24C, ZNF248, PLEKHA7, RBM10, CAVIN1, H2AC11, OMA1, H2AX,
HTRA2, PPP6R3, CCNK, PLPP6, FKBP4, TRMT1L, LINC00652, PHLDA1, SHCBP1L, ESYT2, RPL34, AGR2, CHD1L, RSRC1, MINDY2, PABPC4L, TRIP11, ATOSB, ARSJ, PTCD2, CBX5, CENPP, CHD2, ZFAND3, CCT5,
VPS45, ZYG11A, CENPH, HEXIM2, UBALD2, SAMD13, ANK2, VPS33B, PSMD8, HOMEZ, AP1S2, COL25A1, STARD4, PASK, EDDM3B, LYPD1, MZT2A, HES1, CENPE, RANBP10, KPNA6, SETD5, ARID3B, WDR43, BPNT1,
ZBTB33, SNORD63, FAF1, PURB, DNAAF1, ZNF432, ADGRG6, NGLY1, NDNF, FOSB, KLLN, NMI, KBTBD8, LMLN, H4C8, FUZ, NRARP, SNORD35B, DMRT2, GBA1LP, GPR87, DHRS2, SNX17, CPEB3, TTLL7,
WWTR1-AS1, CGRRF1, ARHGEF12, ATP5PF, HDAC8, MNT, MACC1, JPX, HYKK, SRSF1, ZBTB6, RBBP9, RPAIN, SERPINB1, DGAT2, MIR1247, DOLPP1, PPP1R12B, MEIS2, KRT80, ZNF92, SNX15, NAB1, PDCL3, USP15,
OGA, HMCN1, TTC38, RAB8A, TACSTD2, TIMM17B, PRKAB2, FLVCR2, KDM8, LINC00112, KIAA0586, RNF44, TMEM187, IFT52, MAT2A, EZH2, MRPL47, RNF223, PRKAR1A, UBTF, SMURF2, ATP1B1, NAAA, FBXO48, RNASEH1,
SNORA17B, JPT2, DISC1, PRR18, SRD5A3, TBL1X, USF1, LINC00921, INVS, RHBDD3, ETNK1, SSR2, TKFC, NUDT3, LANCL1, ZNF526, ATG2A, MYRIP, BUB3, LAMP3, FGFBP3, NUP214, SMAGP, SLC25A36, ARPC4-TTLL3,
USP5, MADD, SYPL1, ST8SIA4, RBM41, ZNF675, DUS3L, WDR5B, ZKSCAN1, INTS4, SLC35E2A, NUP155, MIR4648, TIPARP, TMEM222, DACH2, ACSL3, BMS1, CREBBP, USP8, CAB39L, CACYBP, GPD1L, RNU4ATAC, AASS,
BTG1, UCHL3, MESD, TMBIM6, FOXA1, ZNF277, GMFB, POC1B-GALNT4, CHCHD5, SASH1, FFAR2, SH3BGRL2, CENPO, F7, SCML1, AGFG2, INSL4, TP53RK, SPATA2, SMAD6, SIRT4, HSF2BP, RNFT2, CSNK1A1, HLA-E,
HSPB1, MEIS1, FGF18, JAK2, PIM2, PPP1R3F, RFX3, BCAS1, RSBN1, SLC19A2, HIP1R, NKD1, ALG9, LINC00161, TMEM106B, OSTC, KCNG3, GPX5, MYORG, ELP3, RPL21P28, MIR3193, HMGN1, SEC22C, N4BP2,
MIR4434, MAPRE1, CASTOR1, SRFBP1, CDK2, MEGF9, H1-3, TUBA1A, STS, UBQLN1, KITLG, CCDC88A, LGMN, PPP1R7, MARCKSL1, SUCLA2, RACGAP1, CBY1, PACSIN2, FUT8, CATSPER2P1, OAS1, BCS1L, STX19, RAP1GDS1,
METTL16, PGR, CYB5R4, ANXA2, CCNJ, CDADC1, TENT5C, PWWP2A, YBX2, MIR3654, DCLRE1B, ZNF485, SELENOP, DAP, GRAMD1A, EEF1D, MBOAT2, SRSF6, SMAD5, TRIM24, ADAMTS18, TBL1XR1, LRP6, LYPD3, VPS11,
PCDHB4, COLEC12, IFT46, PANK1, FRAS1, CEP97, SAT2, AKT2, CPPED1, DDX39B, ZNF585B, CPE, WRAP73, ROCK1P1, RBM6, SLC30A1, HCCAT5, ID2, CAPN8, MIR4729, ANAPC13, HACD2, ZFP37, CLSTN2, EVI5L,
CEP120, MYO9B, CFL2, PHF6, NAA50, RPS6KA5, DXO, MDC1, LYRM4, RUNX1-IT1, IRAK4, LMCD1, RAB3GAP1, IGSF3, TCF3, CRYZ, DHRS4L1, MIR563, EIF5, PHLDB3, DECR1, KCTD11, TIMMDC1, DCAKD, H2BC10,
SSR3, MYO10, TMEM123, RTKN, SNORD49A, CFAP45, ABCD2, H4C5, KANK1, HDAC7, SNORD104, PIK3C2G, H2BC8, DHX15, PCAT19, PEX12, DEPDC4, APIP, HLA-DRB6, CDC5L, LRRC41, CRIP2, COBL, TCEAL3, TGS1,
TP53BP1, AKIRIN2, MTSS2, ZCCHC12, LARGE2, RMND1, GPR135, NUP98, PDCL, CD55, TMEM167A, ZNF484, UTP14A, ZMIZ1, MAML1, ZNF816, RGS5, COQ4, MIR1292, OLMALINC, WASF2, SLX4, CDH26, UBL7, BRAT1,
THAP10, HNRNPA1, CLASP1, TCEAL1, HNRNPD, NFYC, AQP11, INSIG1, EPHB4, DPP4, POLG2, UBL5, STIL, DPM1, FKBP14, AGPAT1, DLX5, MIR4761, SNORA17A, S100A10, DBF4B, ARMCX5-GPRASP2, BRD9, ERLEC1, TCL1B,
ACE2, RPL22, NR4A2, ZNF516, SKA2, DEGS1, SPPL2A, PSMB1, PDLIM5, AP5M1, SGF29, SCFD2, PDCD10, ZNF641, IGBP1, UTP15, GNPNAT1, BBS9, NKX6-1, ACO2, GSE1, NAMPT, PLPPR1, FAM151B, IFRD1,
AIFM1, IKBKE, UBE2Q2, ACTR1A, XIAP, CBL, BRD8, CHMP4C, AKR1E2, LHX4, CEP76, CCND1, RPLP1, TATDN2, ENGASE, BZW2, CUEDC2, PDP1, RAVER1, MRPS11, DDX41, DIAPH1, HMBOX1, MIR548AD, ZCCHC3,
TSLIG3C, LINC00273, CDC27, PMVK, POGK, ATPSCKMT, EIF5A2, FAM3C, PPDPF, GRIPAP1, SLC46A3, RNF34, HNRNPK, ARHGEF26-AS1, PSMC6, VIPR1, MRPS18C, ZWINT, NIPSNAP1, PRKAA1, EPS8, IFT88, SLC10A5, CGN, CDKN2A,
ALG10, KTI12, CHRNE, CSNK1G3, SHC1, SUFU, TLE6, GALE, CYCS, ZNF430, SMARCA4, RBM48, SLC25A45, NT5DC3, BANF1, ASB7, CNOT1, TMOD3, FUT4, CEP41, IMMT, ZNF827, MGRN1, SRSF3, FDFT1,
DNAJC5B, RNF125, PDHB, SLC16A5, COPS5, CXCL9, OGDH, INCENP, LETM2, CRELD1, UFL1, LRRC40, WDR91, GOLGA5, UBE2A, CCDC38, CCN5, BSG, ZNF142, MIR3678, NSMCE3, AURKA, TMED9, HERC2P2, ADSS2,
KCTD3, SULF2, FDXACB1, PAIP2B, PPP2R3C, PKMYT1, SERPINB9P1, TMEM168, RPL13A, DOK7, EXD2, UPK1A, NOG, TBC1D2, CENATAC, RPL13AP5, STX16, SRI, ERGIC2, NUP160, ZNF292, SLC4A2, FIGN, LRRIQ3, ST6GAL1,
EBLN3P, TBC1D4, NRBP1, ZKSCAN5, FMNL2, ZNF350, OS9, TPD52L2, NUDT15, AFTPH, CYP27A1, MRAS, RPL15, PCBP2, TCF7, BOD1, SNRPC, CENPA, ACTB, MYO1B, PTRHD1, CYP51A1, GFM1, CCSER2, CDK8,
RELL1, TACO1, TRIP13, PPP5C, RAB12, H3C6, LINC00111, MTMR14, ZFHX3, SURF4, LEF1, OSBPL6, ZBED5, GET3, RABEPK, LGALS8, C2CD4A, MYL12B, C2CD2L, MANF, KRTAP5-10, CNIH1, CNPY4, ASZ1, ING3,
XK, PLEKHA8, NUP107, FUNDC2, PLEKHA8P1, MOB4, DPP9, ING1, TRPS1, TMEM67, PCNP, TNIP3, EIF2B4, SLC25A10, TMEM60, TNFRSF21, MAF, ANG, TIMM9, MC1R, NOXA1, DCP2, CEP44, PPIH, STK35,
POLR2A, NXT1, SLC9B2, PEMT, TMEM161A, ANO6, GPATCH2, CDK5RAP2, ISY1-RAB43, CCDC40, LMAN1, DNASE1L2, DISP3, UBQLN4, PLXDC2, CAPS2, RNFT1, C2CD5, NODAL, FKBP3, UIMC1, CIAO2A, CDK6, RNF168, CD46,
RBM25, H2BC11, CWC27, LINC00160, FAM117B, LIN9, TTC17, DTX3, RRBP1, SLC35A2, PKP2, CCDC191, SEPSECS, NBPF3, TRIM33, TMEM140, DUSP19, HCFC1, CEP57, ZNF44, TBP, AMOTL2, SGPP1, PLD1, ACVR1C,
ZBTB10, EPB41L4A-AS1, PIN4, IGSF9, ZNF568, ZNF780B, STX17, CLK2, ISY1, BAG2, ZNF503, POLR3C, HCG18, ZNF33B, TAF6, SNRPA1, MATCAP2, KRIT1, PCBP1-AS1, MOSPD3, WRAP53, KHDRBS3, ANKRD23, SLC25A28, NHSL1,
SREK1IP1, PRPF38B, CD274, BMPR2, ERP44, UBB, TAF15, MIR3913-1, PFKFB3, EXD3, GIN1, HSPA4, LRRC28, SPAG9, ZHX1, SFN, NGRN, QPCTL, SORBS1, CDK16, SYBU, ZNF850, MAPKAPK3, DBP, MAOB,
RHEBL1, CT62, PSMB4, MED1, CS, ZNF703, HDDC3, CSNK2A1, ZBTB26, ARPP19, SYMPK, EIF2B2, SOS1, DHFR2, NEK2, MYCL, KAT6A, ZC2HC1C, HEXB, PPP2R5B, CDK5, PHACTR1, TFF1, PUM3, SLC25A51,
MDH1, PRDX2, ADK, SNRPD2, LYSMD1, DAPP1, NELFCD, MYL12A, UXT, SRSF11, OSGIN2, POC1B, ATR, RPIA, MIR3165, PLOD2, MPRIP, MYBBP1A, LRRC58, MIOS, CLASP2, CYP4F8, EXOSC8, ITGB2, SEMA4G,
POLR1G, HS6ST3, REPIN1, SARM1, ZNF443, PPP2R5E, RFX1, SEMA3C, ZBTB11, TMED6, PHOSPHO1, LUC7L2, TMEM33, PPIL4, SLC7A6, SEC22B, ALDH3B2, DGKD, NUP88, GPRC5A, AP4E1, PAAF1, RALGPS2, SARS1, PRKX,
FAM53C, REV3L, RNF216, DNAJC27-AS1, ARNT, HNRNPA1P10, NKIRAS2, FAM177A1, STRA8, VPS13C, GOLGA4, DOK1, ATF1, BMP5, PIM1, NANP, DDX5, ISL2, MIRLET7I, PA2G4P4, ISM2, MIR3650, GLA, MGST2, CDC50A,
TMED8, PUS7L, CYB561, SNAPC3, ATP5MC2, SPATA17, CCN2, CYP3A43, SH2D4A, PRPF40A, RPS11, LRCH4, ESR1, CRABP2, ERH, ANLN, ORC2, IRAK1BP1, SMARCC1, FUBP1, ARL6IP1, RFESD, TAGLN2, TSPAN13, ANKMY2,
PRC1, COL18A1, NDC80, GAS2L1, NOL8, CENPN, PANX1, UBE2T, CD164, ZNF815P, METTL23, ZNF284, TRMT13, RP9P, PMEL, FAN1, DPF3, RNF19A, USP49, PAXBP1, PARK7, UQCRC2, E4F1, HECW2, WARS2,
PLEKHF2, MIR4708, ELL3, CBR4, CXXC1, ANKRD46, ZNF395, EHMT1, FHOD1, MDM4, GRHL2, USP36, ULK4, MIR147B, ZNF823, PPM1K, HNRNPH2, ELF1, MARCHF5, SLC39A9, GSK3B, DDB1, FPGT, ZNF747, RDH13,
RBBP6, ZNF300, CEP95, NUF2, TAF8, RRP15, MIR4756, CTIF, SAMD15, FTSJ1, GTF2F2, RCOR3, ISCA1, SLC30A4, TBC1D17, FBXO33, PHB1, FOS, PAPOLA, SPRR1A, LDLRAD3, ART5, NOP56, EPAS1, CCT2,
SNORD49B, AIDA, UBN2, HS6ST2, HLTF, SDAD1, BPIFA4P, AAGAB, MIR4781, FREM2, ZNF219, DNMT1, SIX2, MTCH2, MIR504, PRR15L, CDK13, GSK3A, PRR15, SASS6, MRPL46, LSG1, TRAF3IP2-AS1, RPS8, COG3,
METTL4, PNN, PBLD, MNX1, TMUB2, ZNF451, ASB3, SRP54, METTL13, PGM2L1, MIR4634, KDM3B, MED30, TCEANC2, MIR3175, TTC1, RABEP2, YAF2, SNX16, MIR203B, OSBPL1A, TTC7A, PAFAH1B3, MIR615, FAM204A,
LRIG2, TBCD, DDX20, OTUD5, OSGEP, HMMR, GOLGA6L5P, PDCD6, TRIM9, ATP5MG, ZNF324, SNHG7, TSPYL5, COMMD6, MIR203A, ABCA5, GDF11, PSMD14, CALCOCO1, MPC2, DLG4, SNORA13, N4BP1, NFKBIZ, TADA3,
PQBP1, SAMHD1, OAZ2, ATG3, TMSB4X, ZSCAN9, ITGB8, ASF1A, HSD17B11, USP20, APTX, SCARA3, KCMF1, MIR933, UBN1, ITGB1, L2HGDH, MRPS23, NIBAN2, AKAP13, SWSAP1, PGAP2, SELENBP1, HS2ST1, RAB7A,
MNX1-AS1, CHRAC1, IER5L, ABCA15P, GPAT4, TRADD, ZNRF3, FAM43A, SMAD3, EIF1AD, PKP1, MLLT10, ALDH4A1, RUNDC3B, PTGFRN, ABCD3, PRR11, TUBA1C, RPF1, STMN3, LRRC49, SRSF7, RNF43, SIAH1, PPID,
FBXO24, KCNV1, MIR4738, UBE2S, CDH3, SCARNA6, DNAJC15, NCBP2, NDRG2, RRP1B, FAIM, EAF2, LEMD3, NRAD1, TMEM105, AP4B1, RBL2, TOMM20, ABHD2, CPOX, UGGT2, CHPT1, INTS9, ADAT1, DCP1B,
IQCH, ZNF816-ZNF321P, MFAP4, KATNB1, HNRNPLL, EIF3E, POLR2B, TIAM1, RNASEH1-DT, GLDC, TNFRSF11B, TMTC2, RLIM, PRDX5, OXSR1, NUCKS1, MTF2, CD58, GUK1, DSCAM-AS1, EGR3, SH2B1, TSNAXIP1, SNAI2, EFR3B,
DCXR, TRUB2, ZNF829, MIR548H2, MFSD6, AEBP2, TCEANC, LSR, ASAH2B, MORC4, CCNG2, HELQ, SNORA50C, COQ8B, TMOD1, ZSWIM6, LRP1, ZNF793, LCA5, H2AC8, USP31, GABPB1, RPL32, SUPT4H1, MAPKBP1,
OXSM, EPS8L2, ZNF837, GSPT1, ANXA1, ZMPSTE24, SDCBP, TP53, DDX43, FNBP1L, ZNF204P, EPHA6, TUT1, RMRP, FLCN, ARHGAP12, SPNS1, LINS1, ZNF428, SERF2, PPP4R2, NKIRAS1, PDXDC1, CLDN22, SMPD1,
OGT, KRT10-AS1, PLEKHA5, NRK, TENT2, NECTIN3, JMJD6, MAP4K4, PLPP2, ELF5, SNU13, RPL30, FBXL18, SNORD46, CDKN3, PPP1R13L, ARHGAP32, SMC2, KIT, FBXO8, UQCRQ, ACADVL, HNRNPA3, RAPGEF5, OPA3,
CDCA7L, GOSR2, TRIO, SNORD55, LARP4, SNORA14B, SLC25A14, PRORP, DIO3, NELFA, RBSN, GRB2, ENTPD3-AS1, ZNF668, CCNB2, BACE1, LINC00479, FNIP1, GNB2, DOP1B, SAP18, IDI1, TBC1D16, C1QTNF6, ZNF583,
ZDHHC2, STAT6, MAP1B, KIF16B, UBA3, PDIA3, KBTBD6, CHST11, RAB3IP, QTRT2, ZNF706, SNORD114-2, UACA, IQCB1, SEPHS2, KIF5B, ATP8A1, KLK6, TLK2, USPL1, AKT1S1, XRCC4, TMEM192, DYNC1I2, BROX,
ZNF281, RPRD2, ARHGAP31, HEBP2, H4C16, GULP1, MIR4429, DKK1, ELL, CNOT6L, RDH16, KRTAP3-1, LAMTOR2, CDCA4, PSD3, FIGNL1, ST3GAL1, SGPL1, NDUFB5, CALM3, JMY, CLPX, NOS1AP, FBXL8, ZNF589,
SLC35A5, CDKN2AIP, CEP89, TNRC18, XPO1, ZNF391, CCDC82, IGFBP5, MED14, LINC00339, SPINK4, EWSR1, EXD1, SLC45A4, ECHDC1, ITPKC, PHF5A, CETN3, PEX1, DICER1, MAP3K7, RBM39, ARHGAP24, GLYCTK, KIAA0753,
CAND1, STC2, TBC1D23, APPBP2, TMEM185B, MRPS27, H3C8, HNRNPA0, RNASEK, NR2F1, RBM15, DIDO1, SPTSSB, TCF7L2, MGP, GGH, BIRC6, CEP63, NR2F2, FRMD5, TRIM37, NDC1, IGFL4, BATF, GBA1,
SUV39H2, CREB3, UVRAG, PIP4P1, ANKRA2, KIF23, CNKSR1, LMBR1, APCDD1, KBTBD2, PTCD3, SOCS2, THAP1, XGY2, UBE2D2, FZD1, COQ7, ZNF335, FAM53B, DACH1, DTNA, LIN54, TMEM177, ZBTB4, NDUFS8,
CDS1, ST20-MTHFS, SWT1, DTD1, AP2B1, PGAP1, WBP4, SRGAP3, PRPF8, GLYR1, DOCK11, STX16-NPEPL1, EFNA1, MTMR6, ZFAT, TEC, SLC25A24, RNGTT, LGR5, DICER1-AS1, CDKN2B-AS1, CISH, KMT5C, KDSR, TBC1D24,
NSG2, VTI1B, CDK5R1, PRPS2, RBBP5, ALDH3A1, ZNF775, PCDHA5, XKRX, ATXN7L3B, NXF1, DOCK4, ST20, EED, ZNF107, CYB5A, NUP42, KNL1, TOP2B, MNMIP1, GORAB, DRAM1, ARPC4, TM4SF19, PLBD2,
VMAC, XG, GTSF1L, HINT3, METTL21A, NAALADL2, CCAR1, FAM47E, DMAC2L, ZNF563, HDAC2, EIF1, RMND5B, EIF3H, ZNF441, PSMA6, GPR153, ARL14, RAPGEF6, SCG2, EPHB3, DTWD1, UBA2, DENND5B, CCDC107,
TCHHL1, ARL5B, TIPARP-AS1, ATP1B3, CPSF2, DET1, TES, ARID2, PIGM, TUBGCP5, SCYL3, MSRB1, ZDHHC5, RASSF5, KAT5, TLE3, VRK2, PPP1R3D, NR6A1, SMG1, OSGIN1, MIR22HG, SCNM1, TYW3, DCAF6,
PRKCI, SLC7A11, ATF2, RIPK4, MTX3, TMEM165, PRMT1, ADAMTS9, CALCOCO2, ADARB1, PLD2, B3GNT3, STK17A, NSUN3, SDK1, MIR3913-2, TMEM41B, PDZK1, SRSF5, BMP2K, KIF13A, SYVN1, MPHOSPH6, COPS4, ZNF836,
DDX39A, RBPJ, SPATA12, USP45, POLR1A, RASAL1, ZNF230, GAR1, CKS1B, KIFAP3, HPS3, TBX3, RAD17, KLF4, CDK17, IST1, NFATC4, ABCC2, MESP1, TRMT112, C1GALT1C1, SCRT2, AP3M2, ARHGEF26, DBNL,
MRTFA, ACAA1, ARHGAP10, SH3RF2, WDR81
